# protein secretion: decreased

Organism: Saccharomyces cerevisiae S288C
Source: Saccharomyces Genome Database phenotype annotations

Transport of proteins out of the cell by fusion of a membrane-bounded vesicle containing the proteins by fusion of the vesicle with the plasma membrane.

Genes whose perturbation gives this phenotype (88):
- FUS2 (Fus2p): null, classical genetics, ~2.5-fold reduction in secretion of Gas1p at the zone of cell fusion (ZCF) in young prezygotes PMID:41160431; null, classical genetics, ~2.5-fold reduction in secretion of Scw4p at the zone of cell fusion (ZCF) in young prezygotes PMID:41160431; reduction of function, classical genetics, reduction in the secretion of Scw4p at the zone of cell fusion (ZCF) in young prezygotes using a fus PMID:41160431
- SEC27 (coatomer subunit beta'): conditional, classical genetics PMID:7929113
- SEC18 (AAA family ATPase SEC18): conditional, classical genetics PMID:7929113; conditional, classical genetics, elevated temperature (37°C) PMID:6996832
- VPS34 (phosphatidylinositol 3-kinase VPS34): null, classical genetics PMID:20043226
- SEC13 (GTPase-activating protein SEC13): conditional, classical genetics, elevated temperature (37°C) PMID:6996832
- STE24 (zinc metalloprotease): null, classical genetics, decrease in secretion of α‐amylase with signal peptide of NCW2, FLO10, SWP1, PHO5, MID2, PIR1, PSG1, PMID:36478443
- SEC12 (Sar family guanine nucleotide exchange factor SEC12): conditional, classical genetics, elevated temperature (37°C) PMID:6996832
- MSS4 (1-phosphatidylinositol-4-phosphate 5-kinase): conditional, classical genetics, elevated temperature (37°C) PMID:19477927
- SEC7 (Arf family guanine nucleotide exchange factor SEC7): conditional, classical genetics, elevated temperature (37°C) PMID:6996832
- SEC16 (COPII coat assembly protein SEC16): conditional, classical genetics, elevated temperature (37°C) PMID:6996832
- STP22 (ubiquitin-binding ESCRT-I subunit protein STP22): null, classical genetics, starvation conditions, reduction in unconventional protein secretion after 2.5 hours of nitrogen and glucose starvation PMID:27115345
- SND3 (Snd3p): null, classical genetics, decrease in secretion of α‐amylase with signal peptide of NCW2, FLO10, SWP1, FET3, PHO5, MID2, PIR1, PMID:36478443
- COF1 (cofilin): conditional, classical genetics, elevated temperature (37°C) PMID:22553351
- VRP1 (Vrp1p): null, classical genetics, 15-20% reduction relative to wildtype PMID:16330752
- VPS52 (Vps52p): null, classical genetics PMID:12686613; null, classical genetics PMID:20043226
- SEC5 (exocyst subunit SEC5): conditional, classical genetics, elevated temperature (37°C) PMID:6996832
- VPS51 (Vps51p): null, classical genetics PMID:12686613; reduction of function, classical genetics PMID:12686613
- SEC4 (Rab family GTPase SEC4): conditional, classical genetics, elevated temperature (37°C) PMID:6996832
- ELP3 (Elongator subunit ELP3): null, systematic mutation set PMID:19633267
- SLY1 (syntaxin-binding protein): conditional, classical genetics, elevated temperature (37°C), invertase secretion is almost completely defective and cells accumulate the ER core-glycosylated for PMID:15958490
- AXL1 (Axl1p): null, classical genetics PMID:7569998
- SEC14 (phosphatidylinositol/phosphatidylcholine transfer protein SEC14): conditional, classical genetics, elevated temperature (37°C) PMID:6996832
- SEC9 (Sec9p): conditional, classical genetics, elevated temperature (37°C) PMID:6996832
- DID4 (ESCRT-III subunit protein DID4): null, classical genetics, starvation conditions, reduction in unconventional protein secretion after 2.5 hours of nitrogen and glucose starvation PMID:27115345
- VPS13 (membrane morphogenesis protein VPS13): null, classical genetics PMID:9314526
- SNF7 (ESCRT-III subunit protein SNF7): null, classical genetics, starvation conditions, reduction in unconventional protein secretion after 2.5 hours of nitrogen and glucose starvation PMID:27115345
- SRN2 (ESCRT-I subunit protein SRN2): null, classical genetics, starvation conditions, reduction in unconventional protein secretion after 2.5 hours of nitrogen and glucose starvation PMID:27115345
- SEC53 (phosphomannomutase SEC53): conditional, classical genetics, elevated temperature (37°C), class B mutant does not secrete invertase but does produce cytoplasmic invertase; secretion of acid  PMID:6368571
- YET3 (Yet3p): null, classical genetics
- URM1 (ubiquitin-related modifier URM1): null, systematic mutation set PMID:19633267
- PIK1 (1-phosphatidylinositol 4-kinase): conditional, classical genetics, elevated temperature (37°C) PMID:10567405; conditional, classical genetics, elevated temperature (37°C) PMID:10587649; conditional, classical genetics, elevated temperature (37°C) PMID:10930462; 1 more
- YKT6 (palmitoyltransferase YKT6): repressible, classical genetics, cells predominantly accumulate the p1 precursor form of CPY with some P2 precursor PMID:9211930
- GRH1 (Grh1p): null, classical genetics, starvation conditions, reduction in unconventional protein secretion after 2.5 hours of nitrogen and glucose starvation PMID:27115345
- VPS54 (Vps54p): null, classical genetics PMID:12686613; null, classical genetics PMID:20043226
- GDI1 (Gdi1p): conditional, classical genetics, elevated temperature (37°C) PMID:6996832
- SEC6 (SNARE-binding exocyst subunit SEC6): conditional, classical genetics, elevated temperature (37°C) PMID:6996832; conditional, classical genetics, elevated temperature (33°C), pronounced decrease in the secretion of Bgl2p, an exoglucanase, that is secreted into the periplasmi PMID:11706050; conditional, classical genetics, elevated temperature (37°C), decreased secretion of Gas1p, a glycosylphosphatidylinositol (GPI)–anchored cell surface protein; ac PMID:11706050
- VPS24 (ESCRT-III subunit protein VPS24): null, classical genetics, starvation conditions, reduction in unconventional protein secretion after 2.5 hours of nitrogen and glucose starvation PMID:27115345
- SEC26 (coatomer subunit beta): repressible, classical genetics PMID:7929113
- SNF8 (ESCRT-II subunit protein SNF8): null, classical genetics, starvation conditions, reduction in unconventional protein secretion after 2.5 hours of nitrogen and glucose starvation PMID:27115345
- SLA2 (Sla2p): null, classical genetics, elevated temperature (37°C), partially defective in secretion of hyperglycosylated invertase PMID:9285820
- TRS130 (transport protein particle complex II subunit TRS130): conditional, classical genetics, elevated temperature (37°C), accumulates the heterogenous hyperglycosylated Golgi forms of invertase PMID:16314430
- SPC1 (signal peptidase complex subunit SPC1): null, classical genetics, approximately 10% decrease in secretion with SWP1 signal peptide PMID:36478443; null, classical genetics, approximately 20% decrease in secretion with signal peptide from PIR3, CSI2, GAS5, PHO5, FET3, NCW2, PMID:36478443; null, classical genetics, approximately 35% decrease in secretion with signal peptide from PSG1 or MID2 PMID:36478443
- CHC1 (clathrin heavy chain): null, classical genetics PMID:20043226
- TRS120 (TRAPPII-specific subunit TRS120): conditional, classical genetics, elevated temperature (37°C), partial secretion block, although general secretion is not; accumulates partially (ER) and fully gly PMID:16314430
- SEC31 (Sec31p): conditional, classical genetics, elevated temperature (38°C) PMID:8852839
- ELP6 (Elongator subunit ELP6): null, systematic mutation set PMID:19633267
- EXO70 (GTP-Rho binding exocyst subunit EXO70): conditional, classical genetics, elevated temperature (37°C), secretion of Bgl2 is decreased; invertase secretion is close to that of wt PMID:17339375; reduction of function, classical genetics, reduced temperature (25°C), secretion of Bgl2 is decreased at 25 deg C and 34 deg C; invertase secretion is close to that of wt PMID:17339375; conditional, classical genetics, elevated temperature (37°C) PMID:19955214; 1 more
- CDC42 (Rho family GTPase CDC42): conditional, classical genetics, elevated temperature (33°C), decreased secretion of Gas1p, a glycosylphosphatidylinositol (GPI)–anchored cell surface protein; ac PMID:11706050; conditional, classical genetics, elevated temperature (33°C), pronounced decrease in the secretion of Bgl2p, an exoglucanase, that is secreted into the periplasmi PMID:11706050
- TRM9 (tRNA (carboxymethyluridine(34)-5-O)-methyltransferase): null, systematic mutation set PMID:19633267
- VPS20 (ESCRT-III subunit protein VPS20): null, classical genetics, starvation conditions, reduction in unconventional protein secretion after 2.5 hours of nitrogen and glucose starvation PMID:27115345
- ARF1 (Arf family GTPase ARF1): null, classical genetics PMID:20043226
- SEC10 (exocyst subunit SEC10): conditional, classical genetics, elevated temperature (37°C) PMID:6996832
- SEC1 (Sec1p): conditional, classical genetics, elevated temperature (37°C) PMID:6996832
- SEC17 (alpha-soluble NSF attachment protein SEC17): conditional, classical genetics, elevated temperature (37°C) PMID:6996832
- SEC63 (protein-transporting protein SEC63): conditional, classical genetics, semi-permissive temperature (30°C) PMID:16505373
- SEC23 (GTPase-activating protein SEC23): conditional, classical genetics, elevated temperature (37°C) PMID:6996832
- SEC72 (Sec63 complex subunit SEC72): null, classical genetics PMID:8051213
- TRM1 (tRNA (guanine26-N2)-dimethyltransferase): null, systematic mutation set PMID:19633267
- SEC15 (Rab GTPase-binding exocyst subunit SEC15): conditional, classical genetics, elevated temperature (37°C) PMID:6996832
- SAC1 (phosphatidylinositol-3-phosphatase SAC1): null, classical genetics PMID:20043226
- USO1 (Uso1p): conditional, classical genetics, elevated temperature (37°C) PMID:2010462
- SEC20 (Sec20p): conditional, classical genetics, elevated temperature (37°C) PMID:6996832
- ELP2 (Elongator subunit ELP2): null, systematic mutation set PMID:19633267
- PAF1 (Paf1p): null, classical genetics PMID:20043226
- SEC22 (SNAP receptor SEC22): conditional, classical genetics, elevated temperature (37°C) PMID:6996832
- TLG2 (t-SNARE syntaxin TLG2): null, classical genetics PMID:22753847
- SEC8 (exocyst subunit SEC8): conditional, classical genetics, elevated temperature (37°C) PMID:6996832
- SPF1 (ion-transporting P-type ATPase SPF1): null, classical genetics, increased retention of GFP in the cytosol, and decreased capacity to secrete the peptide PMID:30785834
- EFM4 (Efm4p): null, classical genetics PMID:19160456
- CDC1 (putative lipid phosphatase CDC1): conditional, classical genetics, YEPD | elevated temperature (37°C) PMID:33112703
- BUD32 (serine/threonine protein kinase BUD32): null, classical genetics PMID:20043226
- EXO84 (exocyst subunit EXO84): repressible, classical genetics, secretion partially blocked PMID:10438536; conditional, classical genetics, elevated temperature (37°C), decreased secretion of cellular glycoproteins PMID:15788396; conditional, classical genetics, elevated temperature (37°C), secretes 10% of total invertase compared to 98% in wt PMID:15788396
- VPS53 (Vps53p): null, classical genetics PMID:12686613
- SEC3 (GTP-Rho binding exocyst subunit SEC3): conditional, classical genetics, elevated temperature (38°C) PMID:9247645; conditional, classical genetics, elevated temperature (37°C) PMID:6996832; null, classical genetics, elevated temperature (37°C), defect is greater at 37 deg C than at 25 deg C PMID:12960429
- VPS28 (ESCRT-I subunit protein VPS28): null, classical genetics, starvation conditions, reduction in unconventional protein secretion after 2.5 hours of nitrogen and glucose starvation PMID:27115345
- RHO3 (Rho family GTPase RHO3): conditional, classical genetics, reduced temperature (14°C), pronounced post-Golgi defect in secretion of Bgl2p; 40% retained PMID:10588647; conditional, classical genetics, reduced temperature (14°C), pronounced post-Golgi defect in secretion; 27% retained PMID:10588647
- YPS1 (aspartyl protease): null, classical genetics, decreased secretion as a result of decreased processing PMID:18591427; null, classical genetics, nutrient limitation, enhanced secretion due to nutrient limitation (> 10-fold) is largely absent PMID:18591427
- SEC21 (coatomer subunit gamma): conditional, classical genetics PMID:7929113
- SEC2 (guanine nucleotide exchange factor SEC2): conditional, classical genetics, elevated temperature (37°C) PMID:6996832
- SWF1 (palmitoyltransferase SWF1): null, classical genetics PMID:18701706
- TPD3 (protein phosphatase 2A structural subunit TPD3): null, classical genetics PMID:20043226
- LCB1 (serine C-palmitoyltransferase LCB1): conditional, classical genetics, permissive temperature (25°C), cytosolic invertase levels are significantly higher than wt cells; exocytic secretion defect is furt PMID:32257111; conditional, classical genetics, permissive temperature (25°C), quantity of cytosolic Bgl2p is significantly higher than wt cells; exocytic secretion defect is furt PMID:32257111
- VPS36 (ESCRT-II subunit protein VPS36): null, classical genetics, starvation conditions, reduction in unconventional protein secretion after 2.5 hours of nitrogen and glucose starvation PMID:27115345
- SEC59 (dolichol kinase): conditional, classical genetics, elevated temperature (37°C), accumulates within the ER PMID:2657387; conditional, classical genetics, elevated temperature (37°C), class B mutant does not secrete invertase but does produce cytoplasmic invertase; secretion of acid  PMID:6368571
- SCD5 (Scd5p): conditional, classical genetics, elevated temperature (37°C) PMID:8688556
- ELP4 (Elongator subunit ELP4): null, systematic mutation set PMID:19633267
- KTI12 (Kti12p): null, systematic mutation set PMID:19633267
- SEC65 (RNA-binding signal recognition particle subunit SEC65): null, classical genetics PMID:1313948
